Organism: Homo sapiens
Source: Harmonizome dataset HMDB Metabolites of Enzymes
Set type: metabolite
Association: protein-metabolite associations by manual literature curation
Measurement: association by literature curation

Genes (34):
APOA1, APOA4, APOA5, APOB, APOC3, APOE, CD36, CEL, CES1, CETP, CPT1A, CPT1B, CPT2, DGAT1, DGAT2, LIPA, LIPC, LIPE, LIPF, LIPG, LPL, MGLL, MOGAT1, MOGAT2, MOGAT3,
MTTP, P4HB, PLB1, PNLIP, PNLIPRP1, PNLIPRP2, PNPLA3, PNPLA4, SLC27A1

Set: TG(24:0/14:1(9Z)/20:2n6)
Link: http://www.hmdb.ca/metabolites/HMDB47184
